Gene set: neuropathy
Species: Homo sapiens
Database: Harmonizome dataset DISEASES Curated Gene-Disease Association Evidence Scores
Description: A nervous system disease that is located in the nervous system. (Experimental Factor Ontology, EFO_0004149)
Set type: disease
Association: gene-disease associations by integrating evidence from manual literature curation
Measurement: association by literature curation

Genes (137):
- AARS1 (alanyl-tRNA synthetase 1)
- ABHD12 (abhydrolase domain containing 12, lysophospholipase)
- AGRN (agrin)
- AIFM1 (apoptosis inducing factor mitochondria associated 1)
- ANO5 (anoctamin 5)
- AP1S1 (adaptor related protein complex 1 subunit sigma 1)
- APOA1 (apolipoprotein A1)
- ATL1 (atlastin GTPase 1)
- ATL3 (atlastin GTPase 3)
- ATP2A1 (ATPase sarcoplasmic/endoplasmic reticulum Ca2+ transporting 1)
- B3GALNT2 (beta-1,3-N-acetylgalactosaminyltransferase 2)
- B3GNT1
- BSCL2 (BSCL2 lipid droplet biogenesis associated, seipin)
- CACNA1A (calcium voltage-gated channel subunit alpha1 A)
- CACNB4 (calcium voltage-gated channel auxiliary subunit beta 4)
- CAPN3 (calpain 3)
- CAV3 (caveolin 3)
- CCT5 (chaperonin containing TCP1 subunit 5)
- CHAT (choline O-acetyltransferase)
- CHN1 (chimerin 1)
- CHRNA1 (cholinergic receptor nicotinic alpha 1 subunit)
- CHRNB1 (cholinergic receptor nicotinic beta 1 subunit)
- CHRND (cholinergic receptor nicotinic delta subunit)
- CHRNE (cholinergic receptor nicotinic epsilon subunit)
- COL6A1 (collagen type VI alpha 1 chain)
- COL6A2 (collagen type VI alpha 2 chain)
- COL6A3 (collagen type VI alpha 3 chain)
- COLQ (collagen like tail subunit of asymmetric acetylcholinesterase)
- CRPPA (CDP-L-ribitol pyrophosphorylase A)
- DAG1 (dystroglycan 1)
- DCAF8 (DDB1 and CUL4 associated factor 8)
- DES (desmin)
- DGUOK (deoxyguanosine kinase)
- DHTKD1 (dehydrogenase E1 and transketolase domain containing 1)
- DIAPH3 (diaphanous related formin 3)
- DNAJB6 (DnaJ heat shock protein family (Hsp40) member B6)
- DNM2 (dynamin 2)
- DNMT1 (DNA methyltransferase 1)
- DOK7 (docking protein 7)
- DPAGT1 (dolichyl-phosphate N-acetylglucosaminephosphotransferase 1)
- DPM1 (dolichyl-phosphate mannosyltransferase subunit 1, catalytic)
- DPM2 (dolichyl-phosphate mannosyltransferase subunit 2, regulatory)
- DPM3 (dolichyl-phosphate mannosyltransferase subunit 3, regulatory)
- DST (dystonin)
- DYNC1H1 (dynein cytoplasmic 1 heavy chain 1)
- DYSF (dysferlin)
- EGR2 (early growth response 2)
- ELP1 (elongator acetyltransferase complex subunit 1)
- EMD (emerin)
- FGD4 (FYVE, RhoGEF and PH domain containing 4)
- FIG4 (FIG4 phosphoinositide 5-phosphatase)
- FKRP (fukutin related protein)
- FKTN (fukutin)
- GAN (gigaxonin)
- GARS1 (glycyl-tRNA synthetase 1)
- GDAP1 (ganglioside induced differentiation associated protein 1)
- GFPT1 (glutamine--fructose-6-phosphate transaminase 1)
- GJB1 (gap junction protein beta 1)
- GMPPB (GDP-mannose pyrophosphorylase B)
- GNB4 (G protein subunit beta 4)
- H2AC11 (H2A clustered histone 11)
- HARS1 (histidyl-tRNA synthetase 1)
- HINT1 (histidine triad nucleotide binding protein 1)
- HK1 (hexokinase 1)
- HSPB1 (heat shock protein family B (small) member 1)
- HSPB8 (heat shock protein family B (small) member 8)
- INF2 (inverted formin 2)
- ITGA7 (integrin subunit alpha 7)
- KARS1 (lysyl-tRNA synthetase 1)
- KCNA1 (potassium voltage-gated channel subfamily A member 1)
- KIF1A (kinesin family member 1A)
- KIF1B (kinesin family member 1B)
- LAMA2 (laminin subunit alpha 2)
- LARGE1 (LARGE xylosyl- and glucuronyltransferase 1)
- LITAF (lipopolysaccharide induced TNF factor)
- LMNA (lamin A/C)
- LRSAM1 (leucine rich repeat and sterile alpha motif containing 1)
- MED25 (mediator complex subunit 25)
- MFN2 (mitofusin 2)
- MPV17 (mitochondrial inner membrane protein MPV17)
- MPZ (myelin protein zero)
- MTMR2 (myotubularin related protein 2)
- MUSK (muscle associated receptor tyrosine kinase)
- MYH14 (myosin heavy chain 14)
- MYOT (myotilin)
- NDRG1 (N-myc downstream regulated 1)
- NEFL (neurofilament light chain)
- NGF (nerve growth factor)
- NTRK1 (neurotrophic receptor tyrosine kinase 1)
- OTOF (otoferlin)
- PABPN1 (poly(A) binding protein nuclear 1)
- PDK3 (pyruvate dehydrogenase kinase 3)
- PLEC (plectin)
- PLEKHG5 (pleckstrin homology and RhoGEF domain containing G5)
- PMP22 (peripheral myelin protein 22)
- POLG (DNA polymerase gamma, catalytic subunit)
- POMGNT1 (protein O-linked mannose N-acetylglucosaminyltransferase 1 (beta 1,2-))
- POMGNT2 (protein O-linked mannose N-acetylglucosaminyltransferase 2 (beta 1,4-))
- POMK (protein O-mannose kinase)
- POMT1 (protein O-mannosyltransferase 1)
- POMT2 (protein O-mannosyltransferase 2)
- PRPS1 (phosphoribosyl pyrophosphate synthetase 1)
- PRX (periaxin)
- RAB7A (RAB7A, member RAS oncogene family)
- RAPSN (receptor associated protein of the synapse)
- RETREG1 (reticulophagy regulator 1)
- RRM2B (ribonucleotide reductase regulatory TP53 inducible subunit M2B)
- RXYLT1 (ribitol xylosyltransferase 1)
- SBF1 (SET binding factor 1)
- SBF2 (SET binding factor 2)
- SCN11A (sodium voltage-gated channel alpha subunit 11)
- SCN4A (sodium voltage-gated channel alpha subunit 4)
- SCN9A (sodium voltage-gated channel alpha subunit 9)
- SGCA (sarcoglycan alpha)
- SGCB (sarcoglycan beta)
- SGCD (sarcoglycan delta)
- SGCG (sarcoglycan gamma)
- SH3TC2 (SH3 domain and tetratricopeptide repeats 2)
- SLC1A3 (solute carrier family 1 member 3)
- SLC25A19 (solute carrier family 25 member 19)
- SPTLC1 (serine palmitoyltransferase long chain base subunit 1)
- SPTLC2 (serine palmitoyltransferase long chain base subunit 2)
- SYNE1 (spectrin repeat containing nuclear envelope protein 1)
- SYNE2 (spectrin repeat containing nuclear envelope protein 2)
- TCAP (titin-cap)
- TFG (trafficking from ER to golgi regulator)
- TMEM43 (transmembrane protein 43)
- TRAPPC11 (trafficking protein particle complex subunit 11)
- TRIM2 (tripartite motif containing 2)
- TRIM32 (tripartite motif containing 32)
- TRPV4 (transient receptor potential cation channel subfamily V member 4)
- TTN (titin)
- TTR (transthyretin)
- TWNK (twinkle mtDNA helicase)
- TXNDC12 (thioredoxin domain containing 12)
- WNK1 (WNK lysine deficient protein kinase 1)
- YARS1 (tyrosyl-tRNA synthetase 1)
